# nci-h1975 cell

Organism: Homo sapiens
Source: Harmonizome dataset TISSUES Text-mining Tissue Protein Expression Evidence Scores
Set type: tissue
Association: protein-tissue associations from automated text-mining of biomedical literature
Measurement: association by text-mining

Human non-small cell lung cancer cell line. (BRENDA Tissue and Enzyme Source Ontology, BTO_0004824)

Genes (44):
- EGFR (epidermal growth factor receptor)
- THOC1 (THO complex subunit 1)
- DCAF1 (DDB1 and CUL4 associated factor 1)
- HSP90AA1 (heat shock protein 90 alpha family class A member 1)
- RBM5 (RNA binding motif protein 5)
- PCSK9 (proprotein convertase subtilisin/kexin type 9)
- TOB1 (transducer of ERBB2, 1)
- MIR93 (microRNA 93)
- NRAS (NRAS proto-oncogene, GTPase)
- ERBB2 (erb-b2 receptor tyrosine kinase 2)
- ATG5 (autophagy related 5)
- ULBP2 (UL16 binding protein 2)
- KRAS (KRas proto-oncogene, GTPase)
- ABCA3 (ATP binding cassette subfamily A member 3)
- ULBP1 (UL16 binding protein 1)
- ATG12 (autophagy related 12)
- CCNA1 (cyclin A1)
- HRAS (HRas proto-oncogene, GTPase)
- MAPK11 (mitogen-activated protein kinase 11)
- CASP3 (caspase 3)
- MAP1LC3B (microtubule associated protein 1 light chain 3 beta)
- ANXA7 (annexin A7)
- AKT1 (AKT serine/threonine kinase 1)
- XPO1 (exportin 1)
- ATP2C1 (ATPase secretory pathway Ca2+ transporting 1)
- SARS1 (seryl-tRNA synthetase 1)
- M6PR (mannose-6-phosphate receptor, cation dependent)
- FBXO17 (F-box protein 17)
- MET (MET proto-oncogene, receptor tyrosine kinase)
- ERCC1 (ERCC excision repair 1, endonuclease non-catalytic subunit)
- MTOR (mechanistic target of rapamycin kinase)
- NCR1 (natural cytotoxicity triggering receptor 1)
- BIRC5 (baculoviral IAP repeat containing 5)
- MICA (MHC class I polypeptide-related sequence A)
- NAMPT (nicotinamide phosphoribosyltransferase)
- PGRMC1 (progesterone receptor membrane component 1)
- PIK3CA (phosphatidylinositol-4,5-bisphosphate 3-kinase catalytic subunit alpha)
- PTEN (phosphatase and tensin homolog)
- GSTM2 (glutathione S-transferase mu 2)
- ERBB4 (erb-b2 receptor tyrosine kinase 4)
- BECN1 (beclin 1)
- LAMP1 (lysosome associated membrane protein 1)
- ERBB3 (erb-b2 receptor tyrosine kinase 3)
- H2AX (H2A.X variant histone)
